Kinase: PRKCI (protein kinase C iota)
Species: Homo sapiens
Database: KEA3, STRING library
Content: functional partners from STRING

Associated proteins (1406):
MYO10, NHERF4, DERL1, PRKAB2, FKBP14, ASB17, GRAPL, ZNF639, BMP15, PPP1CC, ACP1, PLCB1, YWHAQ, EFNA1, PIK3CD, CHKA, UBE2L6, DOK4, EFNB3, ZFYVE19, CHN2, REM2, ASCC1, ARL8B, RRAD,
CTBP2, STXBP5, SSH1, PTPRJ, PELI1, HACE1, MYH6, KANK2, PSMA6, TONSL, TCF7L2, PTPN3, APPL1, ACTR3C, ARL6, PRRG4, HSP90AA1, TSSK6, GRID2IP, DLG3, ACTB, TNK2, SKIL, DNAH3, PTPRU,
DAB2, RSU1, ERAS, SFRP2, TRIM3, TTN, ZC3H11A, ECT2, RANBP2, MAPK4, TEX2, CDK7, HMBS, SQSTM1, TNS1, TNF, INF2, SSH3, MAGI1, PPM1A, FAM174C, TJP3, NFKBIB, IPMK, PTS,
PTN, CETN2, SPRED1, MATN2, NANOG, RASL12, RASSF8, LNPEP, GNA14, AGGF1, RNASE13, SASH3, DNAH12, ARL5B, EFNA3, KCNAB3, CRB1, CS, ETF1, PRRC2C, UBA6, ARL11, PNMA1, INPP5D, RARA,
MARK1, VAMP2, TIMELESS, PATJ, TTC28, DRC3, CECR2, RHOU, PLEKHA7, PTPRZ1, KANK1, LRIG1, BMAL1, ACTA2, BDNF, MARK2, RASL11A, BARD1, PRKDC, PI4KA, SYNJ1, RHBDL3, PI4KB, GNB3, CAMK2G,
MYL3, YWHAG, LRIG2, NCK2, PPM1L, NEDD4, SHC4, PLCG2, PPP5D1P, PIK3R2, PPM1E, PRKAA1, KIF20B, CAMK2B, PPM1G, RBM28, SLC10A1, RHOF, WAS, ARL8A, WDR64, PLXNB2, VANGL2, DCUN1D1, KIRREL1,
MAPK9, DNM1L, KIF13B, FBN1, YWHAE, TRIP10, IRS1, INPP5F, KDM6A, ABTB2, WDR54, PPP1R1A, FBN3, VHL, SYT9, CDH1, MYO18A, ZDHHC8, FKBP1A, NTF4, CASK, MTSS1, UPF3A, SETDB1, PPP1R7,
LUZP1, CDC25A, KDM6B, RHEBL1, EGFL7, INHBB, IL6ST, TNFRSF1A, MPP2, TSSK4, POTEJ, SCRIB, MELK, GLI2, RBPJ, INPP5J, EPB41L4A, INS, NHERF2, SEMA4A, CTNNA2, PDZD11, HSPG2, VANGL1, FRMPD2,
PTPN1, BMP8A, EPB41L4B, BMP8B, SUCLG2, RAB5C, CPNE3, RGS11, ARF3, NIM1K, PEBP1, FOXO1, EFNA2, EPB41L3, RAP2A, GAK, CDKN3, LRCH4, NODAL, RHOT1, INS-IGF2, DIAPH3, PRICKLE3, NFKBIA, CDC42EP2,
IMMT, NFKB1, KIF3A, UBE2A, PPP2R5E, GNAI3, PPP2R2A, TNFSF8, ZNF622, TPTE, UBE2R2, GNAI2, AXIN2, MIB2, CHN1, GDF6, DERL3, PLCD3, FKBP9, ARL4A, TSNARE1, TRIM23, DNAH7, VAV3, UCK1,
PLS1, PLCG1, XIAP, BMP7, MYO5C, IGHV3-15, GPSM1, DVL2, ACTR3, RPS6KB2, APOA1, IGF1R, SPRED2, RGS3, LRGUK, PLCB3, PPP2R2B, TPTE2, PPP1R16A, RABGEF1, GDF1, ORC4, FZD4, VAV2, TBKBP1,
HAUS8, DVL3, SIDT2, WWC2, DNAJC10, RAP2B, LLGL1, FBN2, FRS2, BUB1B-PAK6, GNB1, YAP1, RABL2B, KANK3, KIF15, MYH13, PLCZ1, RAB11FIP4, RAB25, PTPN21, KIF12, RABL2A, PTPRB, DDR1, MYH10,
PRICKLE1, INPP5K, TPBG, PTPN12, KIF16B, DHH, RAB12, MYH15, PDZD7, PPFIBP1, PTPRO, MAPK1, RPL10, ROR2, GRB2, WWP1, EFNB2, PPP2R5A, RHOA, RPL10L, MPP4, F2RL2, CTNND2, TP53, PDLIM5,
SHC3, PAIP1, RGS14, ADAP1, RAB8B, RHOBTB2, HSPA4, EPRS1, COPB2, LGR4, PRKAB1, GRIA3, ARHGAP17, RASAL1, NUMBL, INPP5B, IP6K3, HES4, PODXL, ERBB3, UBE2W, WNT3, BMP10, RGS21, GRIN2B,
INHA, DNM3, NEURL1, AURKA, DOK3, RELA, HSPA8, KIF3B, GDF3, DNAH11, AZI2, EIF4E2, FXR2, USP21, FOLR3, CYTIP, UBE2T, FARP2, ARL14, WNT9B, PSEN1, STK3, DVL1, BIRC6, DNAH5,
ARHGEF12, BAG3, EXOC8, CDS1, ABI3, EIF4G1, GRIA1, RIC8A, MAP3K5, ARHGEF6, RNF19A, RGS17, INHBE, PASK, PLXNA1, CUL9, HSP90AB1, WNT5A, FBLN7, SLC11A1, UBE2D2, HS2ST1, FZD6, RHOJ, INHBC,
TNS3, GAS7, DNAH2, GNG2, BMP6, ARF4, PDP2, PHF20L1, NAALADL2, SSB, ERCC5, HSPA6, CHKB, SGK3, IHH, SH2D1B, IRAK1, TP53RK, MAPK10, UBE2D1, WWOX, CKAP5, ACTG1, PTPN23, ARPC4,
BCL2L1, ALG11, RAC2, FNBP1, GRM3, JAG1, RFC4, CPEB2, PPP1CA, GYS1, CBLN1, CALM1, RACK1, PPP2CB, PRF1, PHLPP2, CDKN2A, PPM1N, RAD51, PIK3CA, MPP3, WNT9A, PLCB2, OCRL, RAD51AP1,
TRIB1, CETN1, KCNAB2, PDGFRA, CALM3, MYL7, NTF3, DLG2, PPP3CA, SOS1, LIG4, EFNA4, PTPN6, ZNF728, MBP, MASTL, SAMSN1, MYL5, MYSM1, DSTN, GDF5, SNAI2, STXBP6, PIK3C2B, A1BG-AS1,
FRAT1, AMOTL2, DYNC2H1, UBE2B, CASKIN2, TRAF7, GNAO1, ADCY8, PKMYT1, PTPRD, FKBP5, RRAS2, LMAN1, MTMR4, TSSK3, NOTUM, FYN, GNAI1, PPM1B, LAMA1, LIN7B, DNMBP, VASP, SNRPN, KIF1A,
FKBP11, RHOV, RAB7A, INPPL1, FERMT2, UPF2, DCAF7, CNOT6L, NCKAP1, EPB41L2, PLCD4, AXIN1, ARL4D, DNAJC6, AMOT, NOTCH1, SASH1, RNF144A, MPP1, RNF217, CPEB4, AMH, SLC37A4, DAAM1, CLK3,
RHEB, RIPK1, LPXN, PIP4K2A, NBR1, CCDC42, CUBN, TPX2, PARD6G, MAP2K2, RIPK2, POTEF, MCM6, RGS16, ILKAP, DUSP4, EGFLAM, CALM2, RAB9A, RAB42, IGHV3-43D, DUSP12, WNT2, BOLA2, NHERF1,
STK32A, ANKHD1, NPHS2, PHC3, PAK2, PRKCH, ARHGEF16, PKLR, LRSAM1, LRRC1, HYCC1, ENAH, TAF7L, PRKAR2A, RDX, DLGAP3, PPP2R2D, FOXP1, GNE, KERA, PALS1, CTNNB1, CPEB1, STX12, MYH3,
GSK3A, BMP3, LEFTY2, ARL16, NEURL1B, MYH11, DERL2, HSPBP1, WNT5B, LPIN1, ATF3, ARHGAP35, ARF6, KLF5, RNF144B, MPDZ, CLIP4, NPM1, HNRNPL, SUPT16H, INSR, MC1R, IGF2BP3, GNMT, OS9,
NRARP, STX17, PTPRN, KIF3C, OCLN, WNT3A, BIRC3, MAP3K15, DIAPH2, RAI14, PIDD1, SEMA3A, GALT, MAPK3, PPP2R5B, KIF26A, CA2, KIF4B, PPP1R12B, RAB5A, IP6K1, EIF1B, SMAP1, YES1, MAPK12,
TGFB3, DLG1, UBE2N, DNAH17, SLC40A1, SIVA1, GSK3B, GAB1, PLXNB1, BMP2, RHOB, SSH2, MPP7, TACR2, YWHAH, CCNB1, FAT4, TAMALIN, GRAP, CFL1, FXR1, RIT1, MAPK8, MYC, GPC5,
FMNL2, SPRED3, PIK3C2A, ARL5A, MYH2, RNF19B, HRAS, ACTA1, ZNF729, DAAM2, MYL11, PCSK6, NOTCH2NLA, PDCD2L, FZD7, RGS8, RPS20, RHOT2, ALG1L1P, DNAJC27, MYO9A, CERS1, GRIP1, HJV, FHIT,
CASP8, PCP2, PRICKLE2, ARL9, PIK3CB, STXBP4, SRC, THOC1, MAP2K5, MOB1A, PPEF1, FKBP10, PSMB3, PARD6B, PPP6C, DNM1, MAP2K4, WNT2B, UBE2J1, TRAF6, GYS2, PPP2R5C, INSC, SMAD4, FKBP1C,
APC, ERBIN, DOK7, NEDD4L, FMR1, WNT1, NCAM2, MYH14, RAD51B, CLOCK, ITGB6, RAD51C, MT-CO3, PDPK1, CRK, GATA4, TACR1, RHOD, FZD1, FMN1, PFDN2, PPM1K, ETNK2, IGLL5, FNBP1L,
GRIA2, ARL5C, JAG2, PTPRC, CASP7, TRADD, ATAD2B, EIF1, NGEF, FZD2, PP2D1, RIT2, STK11, UCKL1, CBL, DIAPH1, CLIC6, CDKN1A, EFNA5, TGFB1, VAV1, LRIT1, PDP1, IL16, CTNND1,
SEMA4B, KCNAB1, RAB11FIP3, FKBP4, RGS10, FMN2, TBC1D31, PPP1R12A, ICA1, ACTG2, MYNN, RAC3, STXBP5L, KIF11, S1PR2, ZFP57, EXOC4, ACTL6A, MYH4, MAPK6, EIF4G2, ARHGAP5, RHOH, CDK5RAP2, STAT3,
KAT2A, AURKC, TAF7, RAB11A, RAB7B, KRAS, PIM1, CSMD1, TNS2, DNAH10, UGP2, EZR, CARD11, HUNK, RIC8B, GOPC, DLG5, DCTN1, HIP1, UBE2I, UBE2G1, PIM2, TRAF2, INPP5E, ACTR3B,
FZD5, STX7, POTEI, GEM, ALG1, TJP2, AGRN, KIF24, LRIG3, RERGL, KLF2, ARL17B, RAB5B, SMURF2, RGS19, DACT2, UBE2O, SMG1, ZMAT3, RGS13, ATM, POPDC1, MYL12A, WNT4, WHRN,
NTRK1, MRPL16, FBXW7, RAB39B, PRKAR1A, ITSN2, MATN4, USP32, GRAP2, KIF5B, PPP3CC, KIF23, PTPRK, DHX9, RAB2A, MAPT, RAP2C, PARD3, CRB2, RGS5, APPBP2, GNB4, CDK6, RAB9B, SMARCC2,
SDF4, SPAG16, LRRN1, UCK2, SNCA, ERBB2, ARF1, WNT7B, TRIB3, EPS15L1, DOK5, ABI1, PPM1D, PIK3CG, SLC37A3, PTPRA, FKBP6, EVL, PIGA, NRAS, ECE2, CSNK2B, UBE2S, NPHS1, PTEN,
MAPK15, FGF1, PPP2CA, PKN2, PALS2, PRKACG, PPP2R5D, PPP1CB, SHC2, GAPDH, FKBP7, GRIA4, ANKS1B, IGFBP7, SMARCC1, TSSK2, FKBP1B, PTTG1IP, ALG2, ARIH1, HTT, TPK1, PARD3B, FHDC1, NOTCH3,
UBE2D4, ACSL1, IRS2, DNHD1, GSPT1, TNKS2, EPB41L1, RGS9, STK32C, NOTCH2, CDKN2B, DIRAS1, MUTYH, CCDC32, ARL17A, PLS3, HECW1, SRGAP3, PTPN22, CCNH, LLGL2, CBLB, PTPN11, COL4A5, FGF3,
RAC1, PTPN5, SLC2A4, DUSP1, BIRC5, TXNIP, GLI1, BTRC, PSMD1, PXN, PTPRR, PRKAR2B, RASA1, PLCH1, FN1, POTEE, RGS1, COPB1, MYL4, ARL4C, ITCH, MAP3K6, ARMH3, RALB, GSKIP,
APH1A, FRAT2, CLK1, TIAM1, USP16, RHOG, MMP10, UBE2C, AJUBA, STK32B, ACTR2, DNAH6, ECT2L, ALCAM, CCNG1, PKP4, USH1C, ARHGEF28, CRB3, ACTC1, UPF1, PTPRQ, UAP1, FRMD5, PLCE1,
TAB1, WWP2, PI3, DNAH9, WNT6, LONRF2, RPS6KB1, PPP2R1A, ZNF652, ETNK1, EYS, SYNJ2BP, SAMD5, ATP13A3, ASPN, PLCB4, DYNC1H1, TRAP1, MAPK13, GNAQ, ERLEC1, SAT2, RHOQ, KIF2A, ANKRD7,
PTCH2, PPP1R27, PRKCZ, CBLN3, ALG1L2, RBCK1, ARHGEF11, XRCC3, MYH7, RASD1, CHD1L, GNG8, CRKL, MYO18B, CSRP3, IGHV3-11, PLCL2, DNM2, COCH, NF2, JUP, PPP4C, SLC11A2, GATA6, AURKB,
DLG4, RESP18, NACC1, UBA2, EP300, ARL1, TRIB2, GDF11, GPSM2, BHLHE40, SRGAP2, MFAP4, ARL15, PTPRN2, REM1, COL4A4, C5orf24, LEFTY1, FZD8, RGS20, TRIM2, MYH8, CPLANE2, ARHGDIA, ITSN1,
SMG8, CRX, DNAJC2, PPP2R2C, NGF, MYO16, BCAM, WWC3, RRAS, BMP4, CDKN1C, CHUK, TACR3, ANKRD50, ATXN2, NPY5R, TIAM2, TRIP6, LPP, EIF1AX, SHC1, HMCN2, SHANK2, FRS3, DNAJC11,
CDC42, BAD, PAK4, KANK4, PTPRT, ELF3, FGB, OSBPL8, YWHAZ, RHOC, EPS15, CUL1, PPP1R3C, IGDCC3, DUSP26, INHBA, ARL3, RGS7, VPREB1, LIG3, SLC39A3, SPTBN1, RAD23A, MTOR, SGK1,
GRM1, PTPRM, FOXA2, PICK1, EPB41L5, NUMB, PKM, ZFYVE1, BPTF, SLC33A1, FOXP4, RASL11B, PLCL1, FKBP2, ARL10, HYCC2, PAX6, ACTN4, RND2, MARK4, PDZK1, RAB4A, UBE2E2, SFPQ, MSTN,
RAB39A, CSE1L, CDC42EP3, RASL10B, MYH7B, CARD10, CFL2, IFT88, HSPH1, DRC8, LRRC7, PPTC7, GUK1, CCND1, NFYB, CRTC2, VHLL, PTPRF, HELZ2, PPP5C, TAF6, CARD14, MAP2K1, TNKS, RPTOR,
DNAH1, RAB11B, DIRAS2, SEC62, RAB8A, CDK2, PRKAA2, ITPKB, KIF13A, MIB1, TRPS1, PTPN2, STK4, RABEPK, RAP1B, FRMD3, RALA, SMG9, STOML1, FKBP3, DOK2, SMURF1, RIOK3, FBXW11, PPEF2,
KIF2C, RAD51D, STK38L, FZD9, ANXA1, AFDN, DIS3L2, RAB4B, UBE2E3, VPS35, CAMKK1, RND3, CDK1, IRS4, PTPN14, UBE2U, KIAA1614, KAT2B, UBE2K, PTPRS, PIK3R3, RAB14, KIF6, SYNRG, PIK3R1,
MXRA5, SHH, ANKIB1, GDF10, NR4A1, GDF2, CLIC4, STAT5B, PTPN4, ERBB4, RAB2B, NCAM1, KIF9, SH2D1A, SLC2A2, PTPN7, CPEB3, PTPRG, APC2, FOXP2, DMC1, HINT1, RGS4, LIN7C, RAP1A,
PLCH2, PELI2, CGN, MAGI2, CRIP1, RGS6, TGFB2, CDC34, UBE2E1, GRB14, TSSK1B, SKP1, TP63, GRIN2A, COL1A1, MYL12B, PTPN18, RHOBTB1, CLUH, ZNF43, WWTR1, PPP1R12C, LIG1, RPS11, RGS2,
GDF9, GRK2, SIL1, GNAZ, FKBP15, ZNF706, KIT, CDC37, BIRC2, PKP3, PAG1, SHARPIN, CDH3, NME8, KIF26B, STAT5A, FLOT1, MGST3, BAZ1B, RHOBTB3, PROX1, H3-7, IGF1, LNX1, IGF2,
CTNNA1, MYL2, PTPRE, ARVCF, PELI3, PLCD1, UBE2Z, CD4, ERC1, ARHGEF17, CREBBP, TGFB1I1, MYL9, ARL13B, HGS, SMO, FBXL14, RERG, PTPRH, HECW2, CUL4B, KLF4, WASL, LIN7A, YEATS4,
EHBP1, SOX2, UAP1L1, DNAH8, FKBP8, EGFR, SHANK1, DIRAS3, KIF20A, RND1, SYNJ2, FMNL1, PLEKHA5, PRRT2, GNB2, GPR160, DOK1, RASD2, PDE4DIP, PTCH1, PHF3, USP20, MAPK14, MCM7, TJP1,
IKBKG, PPM1F, SLC37A1, UBE2L3, GRIP2, IP6K2, MARK3, PAK5, RGS18, LRIT3, ANKRD17, ATXN2L, MECOM, YWHAB, DGKK, HES1, ITGB1, GPN2, DOK6, PAK1, RASL10A, CCNE1, MAGI3, PAK3, FZD10,
CD44, F11R, RGS12, MAPK7, BMP5, MTSS2, NRG1, STK40, BRCA1, PPP3CB, CBLC, PPP1R16B, MYH9, SLC37A2, FOLR1, RPP40, CLPB, PAFAH1B1, MSN, KRIT1, HHAT, MYH1, ALG12, SPAST, WWC1,
MYL10, ARHGEF9, ARF5, PARD6A, ZNHIT1, UBE2D3, HSP90B1, PTPN20, GDF15, MYO9B, SOS2, OPCML, IGHV4-38-2, PDZD2, EFNB1, ZNF217, MAPK11, GDF7, RIOK1, ARHGEF7, LNX2, PTPN9, NGFR, ABI2, SFN,
MRAS, SGK2, PIM3, PTPN13, IKBKB, RAB11FIP2
